formate-tetrahydrofolate ligase activity (GO:0004329)
Homo sapiens, miEAA, GO Annotations indirect mature

microRNAs (131):
- hsa-miR-508-5p
- hsa-miR-4252
- hsa-let-7a-5p
- hsa-miR-455-3p
- hsa-miR-378g
- hsa-miR-3622a-5p
- hsa-miR-506-5p
- hsa-miR-203a-5p
- hsa-miR-324-5p
- hsa-miR-548q
- hsa-miR-548ag
- hsa-miR-548f-5p
- hsa-miR-548aj-5p
- hsa-miR-4640-5p
- hsa-miR-766-3p
- hsa-miR-133a-5p
- hsa-miR-4768-3p
- hsa-miR-548c-5p
- hsa-miR-4486
- hsa-miR-378a-5p
- hsa-miR-548d-5p
- hsa-miR-744-5p
- hsa-miR-92a-1-5p
- hsa-miR-181a-2-3p
- hsa-miR-548ap-5p
- hsa-miR-558
- hsa-miR-6500-3p
- hsa-miR-3140-5p
- hsa-miR-548ak
- hsa-miR-4714-3p
- hsa-miR-519c-5p
- hsa-miR-138-5p
- hsa-miR-548ad-5p
- hsa-miR-2681-5p
- hsa-miR-665
- hsa-miR-9-5p
- hsa-miR-218-5p
- hsa-miR-520c-5p
- hsa-miR-4649-5p
- hsa-miR-106b-5p
- hsa-miR-4760-3p
- hsa-miR-215-3p
- hsa-miR-548ab
- hsa-miR-34b-3p
- hsa-miR-548x-5p
- hsa-miR-548ae-5p
- hsa-miR-574-5p
- hsa-miR-1468-3p
- hsa-miR-6760-3p
- hsa-miR-518d-5p
- hsa-miR-877-5p
- hsa-miR-19a-3p
- hsa-miR-6131
- hsa-miR-3160-3p
- hsa-miR-19b-3p
- hsa-miR-3614-5p
- hsa-miR-564
- hsa-miR-4777-5p
- hsa-miR-548w
- hsa-miR-139-3p
- hsa-miR-377-5p
- hsa-miR-522-5p
- hsa-miR-6720-5p
- hsa-miR-548am-5p
- hsa-miR-612
- hsa-miR-6499-3p
- hsa-miR-518e-5p
- hsa-miR-4726-5p
- hsa-miR-548i
- hsa-miR-661
- hsa-miR-7703
- hsa-miR-5189-5p
- hsa-miR-16-5p
- hsa-miR-6867-5p
- hsa-miR-548aw
- hsa-miR-548a-5p
- hsa-miR-4793-3p
- hsa-miR-3713
- hsa-miR-484
- hsa-miR-548bb-5p
- hsa-miR-1285-3p
- hsa-miR-24-3p
- hsa-miR-548j-5p
- hsa-miR-6509-3p
- hsa-miR-548h-5p
- hsa-miR-548g-5p
- hsa-miR-526a-5p
- hsa-miR-6729-5p
- hsa-miR-29b-2-5p
- hsa-miR-939-3p
- hsa-miR-1292-3p
- hsa-miR-6086
- hsa-miR-372-5p
- hsa-miR-548y
- hsa-miR-548ay-5p
- hsa-miR-3145-5p
- hsa-miR-193b-3p
- hsa-miR-4284
- hsa-miR-559
- hsa-miR-548aq-5p
- hsa-miR-548b-5p
- hsa-miR-616-5p
- hsa-miR-4999-3p
- hsa-miR-548au-5p
- hsa-miR-6860
- hsa-miR-4680-3p
- hsa-miR-615-3p
- hsa-miR-649
- hsa-miR-518f-5p
- hsa-miR-523-5p
- hsa-miR-548as-5p
- hsa-miR-6512-3p
- hsa-miR-548o-5p
- hsa-miR-3187-5p
- hsa-miR-17-3p
- hsa-miR-373-5p
- hsa-miR-548ar-5p
- hsa-miR-4452
- hsa-miR-371b-5p
- hsa-miR-197-3p
- hsa-miR-6840-3p
- hsa-miR-6516-5p
- hsa-miR-4455
- hsa-miR-519b-5p
- hsa-miR-1200
- hsa-miR-519a-5p
- hsa-miR-887-3p
- hsa-miR-371a-5p
- hsa-miR-616-3p
- hsa-miR-6508-3p
- hsa-miR-4487
